Organism: Homo sapiens
Source: miEAA, miRTarBase mature

microRNAs (1):
- hsa-miR-10a-5p

microRNA set: IL23A
